Organism: Mus musculus
Source: Gene Ontology annotations
Aspect: biological process
Evidence codes: IBA biological aspect of ancestor; IEA electronic annotation; IMP mutant phenotype; ISO sequence orthology; ISS sequence or structural similarity

Genes annotated directly (7):
- Dzip1 (DAZ interacting protein 1): involved in, ISS; IEA; ISO
- Crocc (ciliary rootlet coiled-coil, rootletin): acts upstream of or within, IMP (occurs in camera-type eye photoreceptor cell; occurs in retina) PMID:15870283
- Foxj1 (forkhead box J1): involved in, ISS; IEA; ISO
- Ccdc57 (coiled-coil domain containing 57): acts upstream of or within, IMP (occurs in epithelium) PMID:39592607
- Ccp110 (centriolar coiled coil protein 110): involved in, IMP PMID:26965371; IBA
- Ulk4 (unc-51-like kinase 4): acts upstream of or within, IMP (occurs in ciliated epithelial cell) PMID:27445138
- Rttn (rotatin): involved in, IBA

GO term: ciliary basal body organization
A process that is carried out at the cellular level which results in the assembly, arrangement of constituent parts, or disassembly of a ciliary basal body, a short cylindrical array of microtubules and associated proteins found at the base of a eukaryotic cilium (also called flagellum).
Identifier: GO:0032053
Parent terms: is a microtubule organizing center organization; is a cilium organization
